TBC1D8 (Homo sapiens): relations recorded in curated interaction databases

TBC1D8 interacts with ADAM7 (BioGRID) [PMID 33961781]; AGTPBP1 (HPRD) [PMID 16713569]; ANKFY1 (BioGRID) [PMID 34079125]; AP2B1 (BioGRID) [PMID 34079125]; B3GAT1 (BioGRID) [PMID 34079125]; BTNL9 (BioGRID) [PMID 33961781]; CAV1 (BioGRID) [PMID 34079125]; CD70 (BioGRID) [PMID 33961781]; CDC42 (BioGRID) [PMID 31871319]; COMTD1 (BioGRID) [PMID 33961781]; DIRAS3 (BioGRID) [PMID 34079125]; DNAJC1 (BioGRID) [PMID 33957083]; ENPP1 (BioGRID) [PMID 33961781]; FAM174A (BioGRID) [PMID 33961781]; FLOT1 (BioGRID) [PMID 34079125]; GJA1 (BioGRID) [PMID 34079125]; GJD3 (BioGRID) [PMID 34079125]; GPR45 (BioGRID) [PMID 33961781]; GSK3A (BioGRID) [PMID 36779422]; GSK3B (BioGRID) [PMID 36779422]; GZMH (BioGRID) [PMID 33961781]; JPH1 (BioGRID) [PMID 33961781]; LAMP2 (BioGRID) [PMID 34079125]; LAMP3 (BioGRID) [PMID 34079125]; LAMTOR1 (BioGRID) [PMID 34079125].
TBC1D8 interacts with LMAN1 (BioGRID) [PMID 34079125]; LYN (BioGRID) [PMID 34079125]; MRPL50 (IntAct/BioGRID) [PMID 26496610]; MUL1 (BioGRID) [PMID 33961781]; NUP155 (BioGRID) [PMID 34079125]; OCLN (BioGRID) [PMID 34079125]; PTPN13 (BioGRID) [PMID 33961781]; RAB11A (BioGRID) [PMID 34079125]; RAB4A (BioGRID) [PMID 34079125, 37232246]; RHOH (BioGRID) [PMID 31871319]; RHOJ (BioGRID) [PMID 31871319]; RHOU (BioGRID) [PMID 31871319]; RHOV (BioGRID) [PMID 31871319]; RND2 (BioGRID) [PMID 31871319]; RND3 (BioGRID) [PMID 31871319]; SCRIB (IntAct) [PMID 29144123, 30126976]; SORT1 (BioGRID) [PMID 33961781]; SPP1 (BioGRID) [PMID 22779921]; STIL (BioGRID) [PMID 34079125]; TACSTD2 (BioGRID) [PMID 33961781]; THOC2 (IntAct/BioGRID) [PMID 26496610]; TRAF1 (IntAct/BioGRID) [PMID 32296183]; TRAF4 (BIND/HPRD) [PMID 12023963].